Organism: Homo sapiens
Source: Probes & Drugs

Targets (4):
- LMNA (lamin A/C): biochemical pActivity 5.3
- MAPT (microtubule associated protein tau): biochemical pActivity 4.75
- KMT2A (lysine methyltransferase 2A): biochemical pActivity 5.45
- RORC (RAR related orphan receptor C): biochemical pActivity 4.45

Compound: PD229850
